# chromosome segregation: abnormal (calcium(2+))

Organism: Saccharomyces cerevisiae S288C
Source: Saccharomyces Genome Database phenotype annotations

Genes whose perturbation gives this phenotype (1):
- PLC1 (phosphatidylinositol phospholipase C): conditional, homozygous diploid, permissive temperature (24°C), chromosome segregation in strain disomic for chrIII with mutant centromere (3X69) partially suppress PMID:8391635

Parent terms: is a chromosome segregation: abnormal
